# TCP1

Organism: Saccharomyces cerevisiae
Source: Enrichr library PPI Hub Proteins
Set type: proteins that physically interact with the named protein or belong to its complex
Resource: http://amp.pharm.mssm.edu/X2K

Genes (139):
HOS2, SMAD3, IQGAP1, SUB2, MYC, HSPA8, VMA1, CCT7, YKE2, TUBA4A, RFWD2, RPAP2, HDAC3, COS111, SSA1, VIP1, CPA1, RPL1A, RRT2, CCC2, STRN4, SAD1, RPN1, YKU80, CDC20,
CCT4, STU2, YTA7, LEM3, RFM1, SOF1, MOBKL3, CCT3, POP2, PWP1, TNFRSF1B, NTA1, CDC55, NPA3, ACT1, VAS1, STK24, PPP2R2C, GIM3, DAD1, PRT1, MAP1LC3B, MAE1, PPP2CA, PFS2,
STRN3, SUP35, MAP1LC3A, HHT1, PPP2CB, DIG1, LSB3, KNS1, RELA, YPP1, CAF4, CSE2, EHD3, RPC40, DDC1, SIT4, CDC28, RAD28, STRN, CCT5, LSM6, IME2, MFT1, RLP24, SEC27,
PDCL, TAF5, SIP2, NOC2, PHGDH, NDE1, MAP3K3, CCT6A, SSB1, PKM2, RAD24, TCO89, FANCA, METL, CTTNBP2, GABARAPL2, PAC10, TRAF3IP3, SET6, RTT102, TEF1, STE4, PPP4C, NOG2, HSP90AB1,
RTG3, STK25, PPH21, PRP40, DHR2, PPH3, TPK1, GABARAPL1, MAP3K1, YJU2, RIO2, YWHAB, HUA2, SPT5, ESS1, YWHAZ, RFA3, EIF2C1, IGBP1, CCT2, CDC73, TUBA8, FRT1, GABARAP, CCT8,
RPN6, WTM1, FASN, RDI1, SLC2A4, HHF1, TBK1, CBC2, SAP185, PDXDC1, HSP82, ACS2, INO80, GIM5
